Transcription factor: GLI2 (GLI family zinc finger 2)
Species: Homo sapiens
Database: ChEA3 tissue library, liver
Content: genes co-expressed with the factor in samples of this tissue

Co-expressed genes (300):
SYNC, PXDN, TWIST2, KIRREL1, PIANP, GLT8D2, GJA3, FOXL1, ANO4, ZNF469, ADGRB2, NCS1, ABCC1, TBX2, FOXD1, PARVA, CSPG4, TMTC1, CHN1, RGMB, FOXF1, EYA4, PALLD, LTBP2, GPSM1,
TPM2, GREM1, LOXL1, LPAR1, CHRM2, MAP1A, COL1A1, ALDH1L2, EPHB2, CORO2B, FZD2, RP11-989E6.13, SOCS5, MAP4, MDGA1, TSHZ3, TRHDE, SMIM43, TRIM62, HOXB5, FRMD6, ACTG2, RGS20, DDR2, NALF1,
CNTNAP1, TIMP2, ADGRA2, SMAD3, SYDE1, CLIP3, FGF2, PPM1AP1, PAMR1, SEPTIN11, ARHGAP23, ARMC9, TWSG1, F2RL2, SIX1, C14orf132, PEA15, HRH1, PCDHGA12, COL12A1, NTM, C11orf87, PAPPA, CAMK1G, PCDHGC3,
FZD6, RTL6, CTHRC1, PCDH18, TAGLN3, EDIL3, GALNT5, SHANK1, ABL1, COL6A1, MARCHF4, AC006987.4, TMEM237, SYT11, MRC2, LTBP1, FAM131B, GLIS1, CSDC2, TRBV5-8, RP11-178C3.8, TAGLN, AC008522.1, NID2, DIRAS1,
FHOD1, CACNG7, ADAM19, RTN4, KITLG, CD44, RP1-290F12.3, DKK3, FLNA, SHC3, SLC20A1, BDKRB1, RP11-404P21.8, BDKRB2, DZIP1, COL5A2, SIX4, PCDHGA11, PRSS12, AFAP1, PLPPR4, FJX1, ITGA2, PYGO1, UCHL1,
FMN1, AL034550.1, NES, GLI1, DNAI3, FGF5, EMILIN1, PIP5K1C, LRRC17, PDE5A, PRKCA, WLS, PCDHGB7, TP53BP1, ACTN1, TBX5, BDNF, ITGB1, GPR176, CEND1, IFNE, CBARP, GAS6, TRAM2, LZTS1,
GNA12, SVEP1, MICAL2, TUBA1A, MYLK, FAP, MYL9, SH3PXD2A, MRAS, LINC02693, FMN2, TMEM35A, SCARA3, SH3RF3, HOXB6, EFEMP2, PKM, TRERF1, MEIS3P1, MTCL3, RP11-598D12.4, INA, LAYN, EHD2, PCDHGB5,
ZMIZ1, WNT5B, LRRN4CL, FZD7, MEIS3, NLGN2, ARHGEF17, LGALS1, P2RX6, TPBG, TCEAL7, RP11-686D22.7, FAM171A2, CDH13, CLIC4, KCNK2, ADAMTS14, AK5, LOXL2, CALU, NIBAN2, MAMDC2, PKD2, MEX3B, EPB41L2,
ATP6V0CP3, NUDT11, AP2M1, PRDM8, AC090094.1, RAI1, NFIX, CKAP4, FNDC8, RP11-579D7.8, KCNG1, UACA, GJC1, HIC1, GPX8, DBN1, RAI14, CDKN1A, NAV1, COL16A1, APCDD1L, F2R, PHLDB1, ANKRD52, AL022397.1,
GTF3C4, AC006987.6, SEMA7A, DCTN1, SFRP1, SCARF2, ANGPTL2, HOMER3, SCN9A, SACS, RP11-64K10.1, PCDHGB3, CAMSAP1, NPPC, ULBP3, H1-9P, TMEM184B, CHPF2, CAVIN1, KLF14, TENM4, PGM5P4, NACAD, AXL, POP1,
CTC-281F24.5, S1PR3, DNAJC18, VASN, DBIL5P, ADAMTS12, RP11-466G12.2, KCTD10, SNPH, CAVIN4, SERPINH1, NXPE3, LRP1, CCDC136, LIMA1, SSC5D, DYNC1H1, MMP17, MRGPRF, ADAM9, CLIP2, GDF5, OLFML2A, PCDHGA4, VIM,
FSTL1, LMNA, ATP8B2, YKT6, ADAMTSL1, HTR7P1, MYO10, POPDC1, IFNA1, CPT1C, TMEM130, NIPAL3, ARMCX2, PFN2, FGD1, SEPTIN2, ANXA5, TMEM158, MSRB3, RP11-1166P10.1, CEACAMP11, TRIO, GAL3ST4, GPR156, ARHGEF10
